Organism: Rattus norvegicus
Source: Gene Ontology annotations
Aspect: molecular function
Evidence codes: IBA biological aspect of ancestor; IDA direct assay; IEA electronic annotation; IMP mutant phenotype; ISO sequence orthology; ISS sequence or structural similarity; TAS traceable author statement

Genes annotated directly (16):
- Bet1l (Bet1 golgi vesicular membrane trafficking protein-like): enables, IBA; ISO
- Gosr1: enables, IBA; ISO
- Pick1 (protein interacting with PRKCA 1): enables, IDA PMID:11931741
- Snap23 (synaptosome associated protein 23): enables, IDA PMID:19109692; ISS (part of cytotoxic T cell degranulation); IBA; IEA; 1 more
- Snap25 (synaptosome associated protein 25): enables, TAS PMID:12177041; IBA; ISO
- Snap91 (synaptosome associated protein 91): enables, IMP PMID:11756460; IMP PMID:18842885
- Stx16 (syntaxin 16): enables, IEA; ISO
- Stx17 (syntaxin 17): enables, IEA; ISS; IBA; ISO
- Stx19 (syntaxin 19): enables, IEA
- Stx3 (syntaxin 3): enables, IDA PMID:19109692; IEA; IBA
- Stx4 (syntaxin 4): enables, IDA PMID:19109692; IEA; IBA
- Stx7 (syntaxin 7): enables, IDA PMID:15133481; IEA; IBA
- Vamp4 (vesicle-associated membrane protein 4): enables, ISO
- Vamp7 (vesicle-associated membrane protein 7): enables, IDA PMID:15133481; IBA
- Vamp8 (vesicle-associated membrane protein 8): enables, IDA PMID:15133481; IDA PMID:19109692; ISS (part of cytotoxic T cell degranulation); IBA; 1 more
- Ykt6 (YKT6 vesicular SNARE protein): enables, IBA; IEA; ISO

Genes annotated directly: enables, IEA; IBA; ISO (5):
Bnip1, Stx11, Stx5, Vti1a, Vti1b

Genes annotated directly: enables, IBA (9):
- Bet1 (Bet1 golgi vesicular membrane trafficking protein)
- Snap29 (synaptosome associated protein 29)
- Snap47 (synaptosome associated protein 47)
- Stx8 (syntaxin 8)
- Use1 (unconventional SNARE in the ER 1)
- Vamp1 (vesicle-associated membrane protein 1)
- Vamp2 (vesicle-associated membrane protein 2)
- Vamp3 (vesicle-associated membrane protein 3)
- Vamp9 (vesicle-associated membrane protein 9)

Genes annotated directly: enables, IEA; IBA (8):
- Stx6 (syntaxin 6)
- Stx2 (syntaxin 2)
- Stx12 (syntaxin 12)
- Stx18 (syntaxin 18)
- Sec22b (SEC22 homolog B, vesicle trafficking protein)
- Gosr2
- Stx1a (syntaxin 1A)
- Stx1b (syntaxin 1B)

GO term: SNAP receptor activity
Acting as a marker to identify a membrane and interacting selectively with one or more SNAREs on another membrane to mediate membrane fusion.
Identifier: GO:0005484
Synonyms: SNARE
Parent terms: is a protein-macromolecule adaptor activity; part of fusogenic activity
